Organism: Danio rerio
Source: FishEnrichr library GO Biological Process GeneRIF
Set type: genes linked to the term through PubMed papers that mention both

Genes (11):
dusp6, erbb2, fosl2, hmmr, kdm6ba, kdm6bb, notch1a, nrg1, serpine1, tbx5a, tmem65

Set: ventricular cardiac muscle cell development (GO:0055015)
